caveola
Danio rerio, Gene Ontology annotations

A membrane raft that forms small pit, depression, or invagination that communicates with the outside of a cell and extends inward, indenting the cytoplasm and the cell membrane. Examples include flask-shaped invaginations of the plasma membrane in adipocytes associated with caveolin proteins, and minute pits or incuppings of the cell membrane formed during pinocytosis. Caveolae may be pinched off to form free vesicles within the cytoplasm.

Identifier: GO:0005901
Synonyms: caveolae
Parent terms: is a plasma membrane raft
Child terms with annotated genes: flotillin complex (2)
Aspect: cellular component
Evidence codes: IBA biological aspect of ancestor; IEA electronic annotation; ISS sequence or structural similarity

Genes annotated directly (5):
- smpd2a (sphingomyelin phosphodiesterase 2a): is active in, IBA
- cavin4a (caveolae associated protein 4a): is active in, IBA | located in, ISS; IEA
- popdc1 (popeye domain cAMP effector 1): located in, ISS; IEA
- smpd2b (sphingomyelin phosphodiesterase 2b): is active in, IBA
- adtrp: is active in, IBA

Genes annotated directly: is active in, IBA | located in, IEA (5):
cavin2b, scarb1, cavin2a, cav1, cavin1a

Genes annotated directly: located in, IEA (15):
htr2aa, cav4a, pacsin2, adra1aa, lipea, asah2, lipeb, si:ch211-132f19.7, si:dkey-206f10.1, adra1ba, htr2ab, entpd1, adra1ab, adra1d, plpp1a

Further genes annotated to more specific terms (2):
- flot2a (flotillin 2a)
- flot1a (flotillin 1a)
